Organism: Homo sapiens
Source: miEAA, NPInter mature

microRNAs (40):
- hsa-miR-125a-3p
- hsa-miR-128-3p
- hsa-miR-130a-3p
- hsa-miR-1323
- hsa-miR-142-3p
- hsa-miR-155-3p
- hsa-miR-205-3p
- hsa-miR-221-3p
- hsa-miR-222-3p
- hsa-miR-224-3p
- hsa-miR-27a-3p
- hsa-miR-27b-3p
- hsa-miR-3143
- hsa-miR-3148
- hsa-miR-340-3p
- hsa-miR-510-5p
- hsa-miR-512-3p
- hsa-miR-516a-3p
- hsa-miR-516b-3p
- hsa-miR-548a-5p
- hsa-miR-548b-3p
- hsa-miR-548c-3p
- hsa-miR-548d-3p
- hsa-miR-548h-5p
- hsa-miR-548i
- hsa-miR-548j-5p
- hsa-miR-548k
- hsa-miR-548l
- hsa-miR-548w
- hsa-miR-548x-3p
- hsa-miR-559
- hsa-miR-570-3p
- hsa-miR-582-3p
- hsa-miR-593-3p
- hsa-miR-656-3p
- hsa-miR-7-1-3p
- hsa-miR-764
- hsa-miR-873-5p
- hsa-miR-888-3p
- hsa-miR-935

microRNA set: NUP133
